# TCF3 (transcription factor 3)

Organism: Homo sapiens
Source: ChEA3 tissue library, colon
Content: genes co-expressed with the factor in samples of this tissue

Co-expressed genes (300):
MTA1, EHMT2, RCC2, QSOX2, WDR5, UBE2O, DHX30, TRIM28, ELAVL1, TBCD, PTBP1, ZNF48, FOXK2, LMNB2, SRSF9, TACC3, PATZ1, CSNK1G2, RANGAP1, KHDRBS1, PTDSS2, DHX37, ILF3, CBX2, TNPO2,
WRAP73, HNRNPA0, GIT1, RNF40, PRRC2A, ZDHHC8, DPP7, CARM1, MBD3, PPP5C, PARP1, U2AF2, ANKRD13B, EIF3D, KHSRP, CAD, CDCA4, POLR3H, POMGNT2, BOP1, RPS2, SSRP1, MTA2, SNRPB, MMS19,
STRN4, ELAC2, FBXL19, USP5, RNPS1, NAP1L4, RNF187, ADGRL1, DNMT1, NUP188, PRMT1, RPA1, NACC1, MFSD12, ENTR1, AGAP3, UPF1, SPINDOC, AKT1, TRAP1, TEKTIP1, UHRF1, RRP1B, NELFB, NOC2L,
CD2BP2, SLBP, EPOP, UBA1, FAM171A2, POLD1, THOP1, TUBB, NELFA, MEX3D, MLLT1, TKT, SCRIB, JAG2, DBNDD1, NT5DC2, CCT7, DVL1, ATXN7L2, RPL19, GTF2H4, XAB2, LPCAT1, ZMYND19, LRP3,
MCM5, MCM2, FARSA, SMARCB1, NSUN5, MCM3, TP73, RPL29, DDX54, FBL, PPP2R5D, WNT10B, TMEM132A, USP22, SF3B2, PIP4K2B, SAPCD2, STIP1, BAG6, RBM10, UBFD1, PSMD3, BIRC5, SRRM3, SHMT2,
ASIC1, ACTG1, GTF2F1, ERCC2, TFDP1, ATAD3A, PPM1G, WDR82, NCAPH2, CTU2, EFTUD2, CSNK1E, RPA2, PLXNA1, LARGE2, PGD, UNC45A, WDR6, ADGRB2, INTS1, ZBTB12, RUVBL2, CDC34, VARS1, NOP2,
CNP, CHD4, POLRMT, CTB-50L17.10, SNAPC4, CDH24, KIF2C, RPL12, CCNF, UBTF, HNRNPL, ACD, NCAPD2, AEN, CDCA5, PYGO2, DAZAP1, NPM3, RPS6KA4, SRRT, RPSA, KIFC1, SLC4A2, PAK6, BUD23,
MCM7, LLGL1, KPNA2, FAAP100, XPO5, RPL30, PKN3, VARS2, PPAN-P2RY11, LSM14B, GTF3C1, ABCA2, SPOUT1, TOP1MT, GTPBP3, C1QL4, NUP210, PTK7, HDHD5, ALKBH5, RNF4, RPL27, SSBP4, ELFN1, UTP18,
ERH, RP11-5P18.10, FGFRL1, FOXD4, GEMIN4, PYCR2, EMC8, DNAAF5, ERCC3, NONO, YTHDF1, SARS2, ALYREF, CDT1, PUF60, KDM1A, ZNF598, CHAF1A, RPL18, ABCF2, FBXO41, KIF26A, PGAM1, TMEM201, MRGBP,
FAM131C, BRAT1, PRRC2B, IPO4, CBX8, RPL14, HMGB2, PFKP, LMNB1, EIF3I, MAD2L2, CAMK2N2, MEN1, IRF2BP1, PTPA, CCDC124, CTBP1, CBX6, GANAB, CDCA8, FAM241B, PSMB4, CSPG5, RTN4R, CDK5R1,
MTCH1, HSD17B1P1, SLC3A2, GTSE1, INPP5E, MAPK12, SMIM45, DHX34, PPP6R1, TRAF3, NAT10, RPL8, ISYNA1, RAC3, ZC3H18, PRC1, MYBBP1A, MCM6, UNG, CBFB, CDK2, TRMT112, KLHL17, WIZ, KAT2A,
EIF4G1, CHTF8, SAMD1, SLC4A3, ANP32A, RPL7A, SETD1A, CDK4, RAN, RPL24, HAGHL, FBXL16, SEPHS1, RPS12, IMPDH2, SAE1, DVL2, PABPC4, DBIL5P, CCT6A, EEF2, NME1, OGFR, UNC5A, RPS20
